Organism: Homo sapiens
Source: miEAA, miRPathDB GO Molecular function mature

microRNAs (4):
hsa-miR-149-5p, hsa-miR-193b-5p, hsa-miR-96-5p, hsa-miR-199a-5p

microRNA set: oxidoreductase activity acting on a sulfur group of donors
